Phenotype: SMAD protein signal transduction
Species: Danio rerio
Database: ZFIN single-gene phenotypes, by affected structure or process
Description: An intracellular signaling cassette that starts with the activation of a SMAD protein, leading to the formation of a complex with co-SMADs, which translocates to the nucleus and regulates transcription of specific target genes.
Identifier: GO:0060395
Parent terms: is a intracellular signaling cassette; part of cell surface receptor protein serine/threonine kinase signaling pathway
Aspect: biological process

Genes whose perturbation gives this phenotype (2):
- mgaa (MAX dimerization protein MGA a): (decreased occurrence) mgaa<ihb801/ihb801> ZDB-PUB-181017-10
- zmynd11 (zinc finger, MYND-type containing 11): (increased occurrence) zmynd11<ihb803/ihb803> ZDB-PUB-181017-10; (increased occurrence) zmynd11<ihb802/ihb802> ZDB-PUB-181017-10
